Gene list: amyloid tumor
Species: Homo sapiens
Database: Harmonizome dataset DISEASES Text-mining Gene-Disease Association Evidence Scores
Set type: disease
Association: gene-disease associations from automated text-mining of biomedical literature
Measurement: association by text-mining

Genes (8):
- B2M (beta-2-microglobulin)
- MC1R (melanocortin 1 receptor)
- SPARC (secreted protein acidic and cysteine rich)
- NF2 (NF2, moesin-ezrin-radixin like (MERLIN) tumor suppressor)
- TTR (transthyretin)
- NF1 (neurofibromin 1)
- TG (thyroglobulin)
- CALCA (calcitonin related polypeptide alpha)
